microRNA set: ATF5
Species: Homo sapiens
Database: miEAA, miRTarBase mature

microRNAs (11):
hsa-miR-515-5p, hsa-miR-519e-5p, hsa-miR-6892-3p, hsa-miR-142-3p, hsa-miR-519d-5p, hsa-miR-6769a-3p, hsa-miR-222-3p, hsa-miR-5695, hsa-miR-7-5p, hsa-miR-6856-3p, hsa-miR-4749-3p
